Organism: Homo sapiens
Source: Enrichr library Rummagene kinases
Set type: gene sets mined from supplementary tables of open-access papers
Resource: https://rummagene.com/

Genes (12):
- OR8B12 (olfactory receptor family 8 subfamily B member 12)
- PRPF40B (pre-mRNA processing factor 40B)
- PHF6 (PHD finger protein 6)
- PDGFRA (platelet derived growth factor receptor alpha)
- PRF1 (perforin 1)
- PRPF8 (pre-mRNA processing factor 8)
- PAX5 (paired box 5)
- PTEN (phosphatase and tensin homolog)
- P2RY2 (purinergic receptor P2Y2)
- PML (PML nuclear body scaffold)
- PCDHB1 (protocadherin beta 1)
- PMS2 (PMS1 homolog 2, mismatch repair system component)

Set: PMC9176118-JHA2-3-184-s001.docx-0-NTRK3 NTRK3
Study: PMC9176118
